interleukin-4 receptor binding
Sus scrofa, Gene Ontology annotations

Binding to an interleukin-4 receptor.

Identifier: GO:0005136
Parent terms: is a cytokine receptor binding; is a growth factor receptor binding
Aspect: molecular function
Evidence codes: IEA electronic annotation

Genes annotated directly (1):
- IL4 (interleukin 4): enables, IEA
